abnormality of hair growth rate
Homo sapiens, Harmonizome dataset HPO Gene-Disease Associations

Hair whose growth rate deviates from the norm. (Human Phenotype Ontology, HP_0011363)

Link: http://compbio.charite.de/hpoweb/showterm?id=HP:0011363
Set type: phenotype
Association: gene-phenotype associations by mapping disease genes to disease phenotypes
Measurement: association by data aggregation

Genes (24):
ARID1A, ARID1B, BRAF, DSG4, EDAR, GJA1, GJB6, IFT122, KRAS, KRT71, KRT74, KRT81, KRT83, KRT86, LIPH, LPAR6, MAP2K1, MAP2K2, SMARCA4, SMARCB1, SMARCE1, SOX11, TP63, TRPS1
